Organism: Homo sapiens
Source: DSigDB
Evidence: approved drug, PubChem bioassay activity

Targets (6):
- NFE2L2 (NFE2 like bZIP transcription factor 2): Ratio Potency (uM) 16.1523 uM
- UGT1A9 (UDP glucuronosyltransferase family 1 member A9): Km 10.0 uM
- HSPB1 (heat shock protein family B (small) member 1): Ratio Potency (uM) 26.6011 uM
- POLK (DNA polymerase kappa): Potency 6.7016 uM
- TP53 (tumor protein p53)
- COMT (catechol-O-methyltransferase)

Compound: ENTACAPONE
